Set: DVL2 human tf ARCHS4 coexpression
Species: Homo sapiens
Database: Enrichr library ARCHS4 TFs Coexp
Set type: genes whose expression correlates most with the named gene across public RNA-seq samples
Resource: http://amp.pharm.mssm.edu/archs4

Genes (299):
ABL1, ACIN1, AHCY, AKAP8L, AKT1, AKT1S1, ALYREF, ANAPC2, ANKRD52, AP2M1, AP3D1, APH1A, ARFGAP1, ARHGDIA, ATAD3A, ATXN2L, B4GALT2, BAG6, BAX, BOP1, BSG, BTBD2, CAD, CARM1, CBX2,
CCAR2, CD276, CDC34, CDC37, CDK16, CDT1, CENPB, CHAF1A, CHERP, CHTF18, CHTF8, CIC, CIZ1, CLPTM1, CLUH, CNOT3, CNTROB, CPSF1, CPSF7, CRTAP, CSNK1E, CSNK1G2, CTB-50L17.10, CTC-281F24.5, CUL7,
DAZAP1, DCAF15, DDB1, DDX54, DHX30, DHX37, DUS1L, DVL1, DYNC2I2, E2F1, EDC4, EEF1G, EEF2, EIF3B, EIF3C, EIF3G, EIF4G1, EIF4H, EIF5A, EMD, EMID1, EML3, ENTR1, EPHB4, ERCC2,
ERF, EXOC7, FASN, FASTK, FBXL19, FKBP10, FOXM1, FSCN1, FUS, FZR1, GALNT2, GANAB, GATAD2A, GCN1, GEMIN4, GNB2, GTF2H4, GTF3C1, GTPBP6, H1-10, H2AX, HCFC1, HDGF, HES4, HGS,
HIRA, HMG20B, HNRNPAB, HNRNPL, HNRNPUL1, HSF1, IFRD2, ILF3, INCENP, INO80E, INPPL1, INTS1, IPO4, IRAK1, IRF2BP1, ISOC2, KDM5C, KEAP1, KHSRP, KIFC1, KLHL17, LDB1, LLGL1, LMF2, LMNB1,
LMNB2, LONP1, LRRC45, LZTS2, MAP2K2, MAZ, MBD3, MCM2, MCM7, MED12, MED16, MEN1, MLF2, MLLT1, MOGS, MTA1, MTA2, MTCH1, MYBBP1A, MYBL2, NACC1, NCAPD2, NCLN, NDOR1, NELFB,
NEURL4, NME4, NOC2L, NONO, NOP9, NPM3, NT5DC2, NUP188, PCNX3, PELP1, PES1, PFKL, PHB2, PIK3R2, PKM, PKMYT1, PKN1, PKN3, PLXNA1, POLD1, POLE, POLRMT, POM121, PPAN, PPM1G,
PPP1R14B, PPP5C, PPP6R1, PRKCSH, PRMT1, PRPF19, PRPF8, PRR12, PRRC2A, PRRC2B, PSMD3, PTOV1, PTPA, PTPN23, PYCR1, RAB35, RABL6, RAC3, RALY, RAVER1, RBM10, RBM42, RCC2, RECQL4, REPIN1,
RHOT2, RIC8A, RNF126, RNF187, RNF40, RPL7A, RPL8, RPS2, RPS9, RPSA, RUSF1, SBF1, SCAF1, SCAP, SCRIB, SCYL1, SDF4, SENP3, SEPTIN9, SETD1A, SF3A1, SF3A2, SF3B2, SF3B4, SH3GL1,
SIX5, SLC1A5, SLC25A10, SLC25A6, SLC39A7, SLC4A2, SLC52A2, SMARCA4, SMARCB1, SMARCD1, SMARCD2, SMG5, SMPD4, SND1, SNRNP200, SNRNP70, SNRPA, SNRPB, SPINDOC, SRCAP, SREBF2, SRRT, SRSF9, SSRP1, STRN4,
SYDE1, SYMPK, SZRD1, TAF6, TAF6L, TAOK2, TBCD, TCF3, TELO2, THOP1, TKT, TMED9, TMEM129, TMEM201, TMEM250, TMEM259, TMEM94, TOMM40, TRAF7, TRAP1, TRIM28, TRIP6, TRMT2A, TTLL12, TUFM,
U2AF2, UBA1, UBE2M, UBE2S, UBQLN4, UBTF, UNC45A, UPF1, USP19, USP5, VARS1, VCP, WDR5, WDR6, WIZ, XAB2, YBX1, YKT6, ZBTB12, ZC3H7B, ZNF282, ZNF512B, ZNF598, ZNF768
